# AT DNA binding

Organism: Mus musculus
Source: miEAA, miRPathDB GO Molecular function mature

microRNAs (1):
mmu-let-7a-5p
